Organism: Homo sapiens
Source: Harmonizome dataset GO Biological Process Annotations 2015
Set type: biological process

Genes (8):
- NDST2 (N-deacetylase and N-sulfotransferase 2)
- CSGALNACT1 (chondroitin sulfate N-acetylgalactosaminyltransferase 1)
- GLCE (glucuronic acid epimerase)
- NDST1 (N-deacetylase and N-sulfotransferase 1)
- NDST3 (N-deacetylase and N-sulfotransferase 3)
- ANGPT1 (angiopoietin 1)
- NDST4 (N-deacetylase and N-sulfotransferase 4)
- XYLT2 (xylosyltransferase 2)

Gene list: heparin metabolic process
The chemical reactions and pathways involving heparin, any member of a group of glycosaminoglycans found mainly as an intracellular component of mast cells. They are similar to heparan sulfates but are of somewhat higher average Mr (6000-20000) and contain fewer N-acetyl groups and more N-sulfate and O-sulfate groups; they may be attached in the same manner to protein, forming proteoglycans. They consist predominantly of alternating alpha-(1->4)-linked D-galactose and N-acetyl-D-glucosamine-6-sulfate residues. (Gene Ontology, GO_0030202)
Link: http://amigo.geneontology.org/amigo/term/GO:0030202
